Organism: Homo sapiens
Source: GenCC gene-disease validity submissions

Genes (1):
- SFXN4 (sideroflexin 4): moderate (autosomal recessive, Ambry Genetics); strong (autosomal recessive, Labcorp Genetics (formerly Invitae)) PMID:24119684 PMID:31059822; supportive (autosomal recessive, Orphanet) PMID:24119684; strong (autosomal recessive, PanelApp Australia) PMID:24119684 PMID:31059822

Disease: growth and developmental delay-hypotonia-vision impairment-lactic acidosis syndrome
Identifier: MONDO:0014261
